Gene set: Endometrial Stem Cell Endometrium Human
Species: Homo sapiens
Database: Enrichr library CellMarker 2024
Set type: marker genes of a cell type
Resource: http://bio-bigdata.hrbmu.edu.cn/CellMarker/

Genes (18):
ALCAM CD34 CD44 ICAM1 IPO13 ITGB1 KIT LGR5 MCAM MSI1 NT5E PECAM1 POU5F1 PROM1 PTPRC SOX2 THY1 VCAM1
